Organism: Xenopus laevis
Source: Alliance of Genome Resources disease annotations
Evidence codes: IEA electronic annotation

Associated genes (9):
- cd36.L (CD36 molecule (CD36 blood group) L homeolog): marker via orthology, IEA based on CD36 (Hsa)
- cd36.S (CD36 molecule (CD36 blood group) S homeolog): marker via orthology, IEA based on CD36 (Hsa)
- igf1.L (insulin like growth factor 1 L homeolog): marker via orthology, IEA based on IGF1 (Hsa)
- igf1.S (insulin like growth factor 1 S homeolog): marker via orthology, IEA based on IGF1 (Hsa)
- il10.L (interleukin 10 L homeolog): implicated via orthology, IEA based on IL10 (Hsa)
- il10.S (interleukin 10 S homeolog): implicated via orthology, IEA based on IL10 (Hsa)
- mmp9.2.L (matrix metallopeptidase 9 gene 2 L homeolog): marker via orthology, IEA based on MMP9 (Hsa)
- mmp9.2.S (matrix metallopeptidase 9 gene 2 S homeolog): marker via orthology, IEA based on MMP9 (Hsa)
- mmp9.S (matrix metallopeptidase 9 gene 1 S homeolog): marker via orthology, IEA based on MMP9 (Hsa)

Further genes annotated to more specific terms (4):
- gsn.L (gelsolin L homeolog)
- gsn.S (gelsolin S homeolog)
- vcam1.L (vascular cell adhesion molecule 1 L homeolog)
- vcam1.S (vascular cell adhesion molecule 1 S homeolog)

Disease: rheumatic heart disease
A heart valve disease that is characterized by repeated inflammation with fibrinous repair caused by an autoimmune reaction to Group A beta-hemolytic streptococci (GAS) that results in valvular damage. The cardinal anatomic changes of the valve include leaflet thickening, commissural fusion, and shortening and thickening of the tendinous cords.
Identifier: DOID:0050827
Synonyms: Bouillaud's Disease; Bouillaud disease; Bouillauds Disease; rheumatic carditis; rheumatic heart diseases
Parent terms: is a rheumatic fever; is a heart valve disease
Child terms with annotated genes: rheumatic myocarditis (4)
